PAX3 (paired box 3)
Homo sapiens, TFLink, small-scale evidence

Targets (11):
- BCL2L1 (BCL2 like 1): inferred by curator [TRED, TRRUST]; PMID 17202159, 29087512, 10871843
- CXCR4 (C-X-C motif chemokine receptor 4): inferred by curator [TRRUST]; PMID 29087512, 20068066
- DCT (dopachrome tautomerase): inferred by curator [TFactS_via_DoRothea]; PMID 1999537, 22761861
- DPYSL2 (dihydropyrimidinase like 2): inferred by curator [TRRUST]; PMID 29087512, 17229153
- ETS1 (ETS proto-oncogene 1, transcription factor): inferred by curator [TRED]; PMID 17202159
- MET (MET proto-oncogene, receptor tyrosine kinase): chromatin immunoprecipitation assay, inferred by curator [GTRD, TRED, TRRUST]; PMID 8633043, 17202159, 29087512, 27924024
- MITF (melanocyte inducing transcription factor): inferred by curator [FANTOM4_via_DoRothEA, TRRUST]; PMID 10938265, 20211142, 21965087, 9500554, 19026785, 29087512 and 2 more
- RNMT (RNA guanine-7 methyltransferase): inferred by curator [TRED]; PMID 17202159
- SHH (sonic hedgehog signaling molecule): inferred by curator [TRRUST]; PMID 20569257, 29087512
- SLTM (SAFB like transcription modulator): inferred by curator [TRRUST]; PMID 8633043, 29087512
- WT1 (WT1 transcription factor): inferred by curator [FANTOM4_via_DoRothEA]; PMID 9178767, 20211142
